microRNA set: positive regulation of G protein-coupled receptor signaling pathway (GO:0045745)
Species: Homo sapiens
Database: miEAA, GO Annotations indirect mature

microRNAs (143):
hsa-miR-216a-5p, hsa-miR-455-3p, hsa-miR-9-5p, hsa-miR-661, hsa-miR-92a-3p, hsa-miR-6880-5p, hsa-miR-335-5p, hsa-miR-3689a-3p, hsa-miR-890, hsa-miR-504-3p, hsa-miR-6729-5p, hsa-miR-6819-3p, hsa-miR-4728-5p, hsa-let-7f-5p, hsa-miR-205-5p, hsa-miR-3140-5p, hsa-miR-6512-3p, hsa-miR-26b-5p, hsa-miR-6883-5p, hsa-miR-6134, hsa-miR-6722-5p, hsa-miR-4522, hsa-miR-550b-2-5p, hsa-miR-887-5p, hsa-miR-365b-5p,
hsa-miR-1306-5p, hsa-miR-27b-3p, hsa-miR-562, hsa-miR-6741-3p, hsa-miR-1304-3p, hsa-miR-1273h-5p, hsa-miR-6785-5p, hsa-miR-377-5p, hsa-miR-216b-5p, hsa-miR-6890-3p, hsa-miR-219b-3p, hsa-miR-3199, hsa-miR-7106-5p, hsa-miR-485-5p, hsa-miR-6851-5p, hsa-miR-4649-5p, hsa-miR-766-3p, hsa-miR-7703, hsa-miR-155-5p, hsa-miR-149-3p, hsa-miR-6780a-5p, hsa-miR-30b-3p, hsa-miR-122-5p, hsa-miR-320e, hsa-miR-5001-3p,
hsa-miR-6889-3p, hsa-miR-6808-5p, hsa-miR-6849-3p, hsa-miR-939-3p, hsa-miR-98-5p, hsa-miR-367-3p, hsa-miR-4284, hsa-miR-4786-3p, hsa-miR-6720-5p, hsa-miR-5698, hsa-miR-1227-3p, hsa-miR-5186, hsa-miR-1247-3p, hsa-miR-16-5p, hsa-miR-4766-5p, hsa-miR-6893-5p, hsa-miR-6787-3p, hsa-miR-25-5p, hsa-miR-26a-5p, hsa-miR-665, hsa-miR-6779-5p, hsa-miR-127-5p, hsa-miR-5697, hsa-miR-658, hsa-miR-33a-5p,
hsa-miR-6806-3p, hsa-miR-646, hsa-miR-4649-3p, hsa-miR-7843-3p, hsa-miR-6516-5p, hsa-miR-27a-3p, hsa-miR-6788-5p, hsa-miR-4768-3p, hsa-miR-484, hsa-miR-3192-5p, hsa-miR-589-3p, hsa-miR-1297, hsa-miR-3929, hsa-miR-302f, hsa-miR-4252, hsa-miR-4772-3p, hsa-miR-4432, hsa-miR-6877-3p, hsa-miR-4793-3p, hsa-miR-30c-1-3p, hsa-miR-1827, hsa-miR-1-3p, hsa-miR-4537, hsa-miR-151b, hsa-miR-4465,
hsa-miR-363-3p, hsa-miR-940, hsa-miR-552-3p, hsa-miR-539-5p, hsa-miR-7847-3p, hsa-miR-6499-3p, hsa-miR-365a-5p, hsa-miR-3928-5p, hsa-miR-15b-5p, hsa-miR-513c-5p, hsa-miR-8052, hsa-miR-30c-2-3p, hsa-miR-6086, hsa-miR-6884-5p, hsa-miR-151a-5p, hsa-miR-4438, hsa-miR-4750-3p, hsa-miR-4478, hsa-miR-7160-5p, hsa-miR-5690, hsa-miR-1307-3p, hsa-miR-514b-5p, hsa-miR-3135b, hsa-miR-137-3p, hsa-miR-4729,
hsa-miR-3689d, hsa-miR-6799-5p, hsa-miR-4638-5p, hsa-miR-4256, hsa-miR-7151-3p, hsa-miR-6504-3p, hsa-miR-32-5p, hsa-miR-25-3p, hsa-miR-3614-3p, hsa-miR-505-5p, hsa-miR-449b-3p, hsa-miR-4635, hsa-miR-580-3p, hsa-miR-92b-3p, hsa-miR-3689b-3p, hsa-miR-3689c, hsa-miR-4486, hsa-miR-4722-5p
